Organism: Homo sapiens
Source: Harmonizome dataset HMDB Metabolites of Enzymes
Set type: metabolite
Association: protein-metabolite associations by manual literature curation
Measurement: association by literature curation

Genes (34):
PNLIP LPL CD36 APOA5 MGLL APOE MOGAT1 CPT1B CPT2 P4HB MOGAT2 CETP LIPE CEL PNLIPRP2 APOC3 APOA1 CPT1A DGAT2 CES1 SLC27A1 PNLIPRP1 PLB1 PNPLA4 MOGAT3
DGAT1 MTTP APOB PNPLA3 LIPA LIPC APOA4 LIPF LIPG

Gene set: TG(22:0/20:3(5Z,8Z,11Z)/24:1(15Z))
Link: http://www.hmdb.ca/metabolites/HMDB46565
